Set: DG(20:0/0:0/18:2n6)
Species: Homo sapiens
Database: Harmonizome dataset HMDB Metabolites of Enzymes
Link: http://www.hmdb.ca/metabolites/HMDB56073
Set type: metabolite
Association: protein-metabolite associations by manual literature curation
Measurement: association by literature curation

Genes (108):
- AGK (acylglycerol kinase)
- AKAP13 (A-kinase anchoring protein 13)
- ARAF (A-Raf proto-oncogene, serine/threonine kinase)
- ARHGAP29 (Rho GTPase activating protein 29)
- ARHGAP45 (Rho GTPase activating protein 45)
- ARHGEF2 (Rho/Rac guanine nucleotide exchange factor 2)
- ARHGEF28 (Rho guanine nucleotide exchange factor 28)
- AWAT1 (acyl-CoA wax alcohol acyltransferase 1)
- AWAT2 (acyl-CoA wax alcohol acyltransferase 2)
- BRAF (B-Raf proto-oncogene, serine/threonine kinase)
- CDC42BPA (CDC42 binding protein kinase alpha)
- CDC42BPB (CDC42 binding protein kinase beta)
- CDC42BPG (CDC42 binding protein kinase gamma)
- CDIPT (CDP-diacylglycerol--inositol 3-phosphatidyltransferase)
- CDS1 (CDP-diacylglycerol synthase 1)
- CDS2 (CDP-diacylglycerol synthase 2)
- CEL (carboxyl ester lipase)
- CHPT1 (choline phosphotransferase 1)
- CIT (citron rho-interacting serine/threonine kinase)
- DAGLA (diacylglycerol lipase alpha)
- DAGLB (diacylglycerol lipase beta)
- DEF8 (differentially expressed in FDCP 8 homolog)
- DGAT1 (diacylglycerol O-acyltransferase 1)
- DGAT2 (diacylglycerol O-acyltransferase 2)
- DGAT2L6 (diacylglycerol O-acyltransferase 2 like 6)
- DGKA (diacylglycerol kinase alpha)
- DGKB (diacylglycerol kinase beta)
- DGKD (diacylglycerol kinase delta)
- DGKE (diacylglycerol kinase epsilon)
- DGKG (diacylglycerol kinase gamma)
- DGKH (diacylglycerol kinase eta)
- DGKI (diacylglycerol kinase iota)
- DGKK (diacylglycerol kinase kappa)
- DGKQ (diacylglycerol kinase theta)
- GAL3ST1 (galactose-3-O-sulfotransferase 1)
- GMIP (GEM interacting protein)
- KSR1 (kinase suppressor of ras 1)
- KSR2 (kinase suppressor of ras 2)
- LIPC (lipase C, hepatic type)
- LIPE (lipase E, hormone sensitive type)
- LIPF (lipase F, gastric type)
- LIPG (lipase G, endothelial type)
- LPL (lipoprotein lipase)
- MOGAT1 (monoacylglycerol O-acyltransferase 1)
- MOGAT2 (monoacylglycerol O-acyltransferase 2)
- MOGAT3 (monoacylglycerol O-acyltransferase 3)
- MYO9B (myosin IXB)
- PCYT1A (phosphate cytidylyltransferase 1A, choline)
- PGS1 (phosphatidylglycerophosphate synthase 1)
- PITPNM1 (phosphatidylinositol transfer protein membrane associated 1)
- PLCB1 (phospholipase C beta 1)
- PLCB2 (phospholipase C beta 2)
- PLCB3 (phospholipase C beta 3)
- PLCB4 (phospholipase C beta 4)
- PLCD1 (phospholipase C delta 1)
- PLCD3 (phospholipase C delta 3)
- PLCD4 (phospholipase C delta 4)
- PLCE1 (phospholipase C epsilon 1)
- PLCG1 (phospholipase C gamma 1)
- PLCG2 (phospholipase C gamma 2)
- PLCH1 (phospholipase C eta 1)
- PLCH2 (phospholipase C eta 2)
- PLCZ1 (phospholipase C zeta 1)
- PLEKHM1 (pleckstrin homology and RUN domain containing M1)
- PLEKHM3 (pleckstrin homology domain containing M3)
- PLPP1 (phospholipid phosphatase 1)
- PLPP2 (phospholipid phosphatase 2)
- PLPP3 (phospholipid phosphatase 3)
- PNLIP (pancreatic lipase)
- PNLIPRP1 (pancreatic lipase related protein 1)
- PNLIPRP2 (pancreatic lipase related protein 2 (gene/pseudogene))
- PNLIPRP3 (pancreatic lipase related protein 3)
- PNPLA2 (patatin like domain 2, triacylglycerol lipase)
- PNPLA3 (patatin like domain 3, 1-acylglycerol-3-phosphate O-acyltransferase)
- PNPLA4 (patatin like domain 4, phospholipase and triacylglycerol lipase)
- PRKCA (protein kinase C alpha)
- PRKCB (protein kinase C beta)
- PRKCD (protein kinase C delta)
- PRKCE (protein kinase C epsilon)
- PRKCG (protein kinase C gamma)
- PRKCH (protein kinase C eta)
- PRKCI (protein kinase C iota)
- PRKCQ (protein kinase C theta)
- PRKCZ (protein kinase C zeta)
- PRKD1 (protein kinase D1)
- PRKD2 (protein kinase D2)
- PRKD3 (protein kinase D3)
- RAF1 (Raf-1 proto-oncogene, serine/threonine kinase)
- RAPGEF2 (Rap guanine nucleotide exchange factor 2)
- RASGRP1 (RAS guanyl releasing protein 1)
- RASGRP2 (RAS guanyl releasing protein 2)
- RASGRP4 (RAS guanyl releasing protein 4)
- RASSF1 (Ras association domain family member 1)
- ROCK1 (Rho associated coiled-coil containing protein kinase 1)
- ROCK2 (Rho associated coiled-coil containing protein kinase 2)
- SGMS1 (sphingomyelin synthase 1)
- SGMS2 (sphingomyelin synthase 2)
- SLC27A1 (solute carrier family 27 member 1)
- STAC3 (SH3 and cysteine rich domain 3)
- TNS2 (tensin 2)
- TRPC3 (transient receptor potential cation channel subfamily C member 3)
- TRPC6 (transient receptor potential cation channel subfamily C member 6)
- TRPC7 (transient receptor potential cation channel subfamily C member 7)
- UNC13A (unc-13 homolog A)
- UNC13B (unc-13 homolog B)
- UNC13C (unc-13 homolog C)
- VAV2 (vav guanine nucleotide exchange factor 2)
- VAV3 (vav guanine nucleotide exchange factor 3)
